Organism: Homo sapiens
Source: Enrichr library Virus-Host PPI P-HIPSTer 2020
Set type: human proteins that interact, or are predicted to interact, with a virus or viral protein
Resource: http://phipster.org/

Genes (17):
YWHAB, YWHAZ, STAT3, CD8A, GRB2, YWHAG, BRCA1, YWHAQ, SRC, CUL4B, YWHAH, XPO1, STAT1, TRIM28, YWHAE, EP300, SFN

Gene set: Human enterovirus C118 3C
